LDN-193189
Homo sapiens, Probes & Drugs

Targets (14):
- ACVR1 (activin A receptor type 1): biochemical pActivity 7.77; cellular pActivity 7.85
- ACVR1B (activin A receptor type 1B): biochemical pActivity 6.2
- ACVR2A (activin A receptor type 2A): biochemical pActivity 5.03
- ACVR2B (activin A receptor type 2B): biochemical pActivity 5.03
- ACVRL1 (activin A receptor like type 1): biochemical pActivity 7.71
- BMP4 (bone morphogenetic protein 4): biochemical pActivity 8.31
- BMPR1A (bone morphogenetic protein receptor type 1A): biochemical pActivity 7.63
- BMPR1B (bone morphogenetic protein receptor type 1B): biochemical pActivity 7.3
- BMPR2 (bone morphogenetic protein receptor type 2): biochemical pActivity 5.42
- KDR (kinase insert domain receptor): biochemical pActivity 6.67
- PRKAB1 (protein kinase AMP-activated non-catalytic subunit beta 1): biochemical pActivity 5.95
- RIPK2 (receptor interacting serine/threonine kinase 2): biochemical pActivity 7.6
- TGFBR1 (transforming growth factor beta receptor 1): biochemical pActivity 6.3
- TGFBR2 (transforming growth factor beta receptor 2): biochemical pActivity 6.81
